Organism: Homo sapiens
Source: Harmonizome dataset GO Biological Process Annotations 2015
Set type: biological process

Genes (120):
- SYTL3 (synaptotagmin like 3)
- SYTL4 (synaptotagmin like 4)
- NRXN2 (neurexin 2)
- PPFIA1 (PPFI scaffold protein A1)
- SYT17 (synaptotagmin 17)
- DNAJC5 (DnaJ heat shock protein family (Hsp40) member C5)
- SLC44A4 (solute carrier family 44 member 4)
- SYT5 (synaptotagmin 5)
- UNC13B (unc-13 homolog B)
- SLC32A1 (solute carrier family 32 member 1)
- CLN8 (CLN8 transmembrane ER and ERGIC protein)
- SYTL5 (synaptotagmin like 5)
- NAALAD2 (N-acetylated alpha-linked acidic dipeptidase 2)
- DAGLB (diacylglycerol lipase beta)
- SYT6 (synaptotagmin 6)
- ZNF219 (zinc finger protein 219)
- TH (tyrosine hydroxylase)
- PPFIA3 (PPFI scaffold protein A3)
- PPT1 (palmitoyl-protein thioesterase 1)
- HRH3 (histamine receptor H3)
- C2CD4A (C2 calcium dependent domain containing 4A)
- MAOA (monoamine oxidase A)
- GLUL (glutamate-ammonia ligase)
- SLC38A2 (solute carrier family 38 member 2)
- SYN3 (synapsin III)
- WNT7A (Wnt family member 7A)
- CPLX1 (complexin 1)
- SLC6A4 (solute carrier family 6 member 4)
- UNC13A (unc-13 homolog A)
- SYT1 (synaptotagmin 1)
- GAD1 (glutamate decarboxylase 1)
- SLC22A3 (solute carrier family 22 member 3)
- SYT10 (synaptotagmin 10)
- LIN7B (lin-7 cell polarity scaffold B)
- SYN2 (synapsin II)
- SYT9 (synaptotagmin 9)
- SYT3 (synaptotagmin 3)
- SNPH (syntaphilin)
- SLC22A2 (solute carrier family 22 member 2)
- PRKN (parkin RBR E3 ubiquitin protein ligase)
- SYT14 (synaptotagmin 14)
- LIN7A (lin-7 cell polarity scaffold A)
- SYTL2 (synaptotagmin like 2)
- SYT7 (synaptotagmin 7)
- PPFIA4 (PPFI scaffold protein A4)
- ABAT (4-aminobutyrate aminotransferase)
- SYT11 (synaptotagmin 11)
- SLC6A13 (solute carrier family 6 member 13)
- PDZD11 (PDZ domain containing 11)
- CACNA1A (calcium voltage-gated channel subunit alpha1 A)
- ALDH9A1 (aldehyde dehydrogenase 9 family member A1)
- ALDH2 (aldehyde dehydrogenase 2 family member)
- SNAP25 (synaptosome associated protein 25)
- SLC18A3 (solute carrier family 18 member A3)
- KCNJ10 (potassium inwardly rectifying channel subfamily J member 10)
- DVL1 (dishevelled segment polarity protein 1)
- GAD2 (glutamate decarboxylase 2)
- VAMP2 (vesicle associated membrane protein 2)
- CHAT (choline O-acetyltransferase)
- SLC17A6 (solute carrier family 17 member 6)
- SLC6A11 (solute carrier family 6 member 11)
- SYT4 (synaptotagmin 4)
- ALDH5A1 (aldehyde dehydrogenase 5 family member A1)
- RIMS2 (regulating synaptic membrane exocytosis 2)
- SYTL1 (synaptotagmin like 1)
- TSPOAP1 (TSPO associated protein 1)
- PAH (phenylalanine hydroxylase)
- BAIAP3 (BAI1 associated protein 3)
- SYT2 (synaptotagmin 2)
- SYT12 (synaptotagmin 12)
- HSPA8 (heat shock protein family A (Hsp70) member 8)
- SYT8 (synaptotagmin 8)
- LIN7C (lin-7 cell polarity scaffold C)
- CLN3 (CLN3 lysosomal/endosomal transmembrane protein, battenin)
- SLC18A2 (solute carrier family 18 member A2)
- GRM4 (glutamate metabotropic receptor 4)
- VAMP3 (vesicle associated membrane protein 3)
- PARK7 (Parkinsonism associated deglycase)
- TC2N (tandem C2 domains, nuclear)
- GCHFR (GTP cyclohydrolase I feedback regulator)
- SYN1 (synapsin I)
- RAB3A (RAB3A, member RAS oncogene family)
- SLC38A1 (solute carrier family 38 member 1)
- SLC6A1 (solute carrier family 6 member 1)
- RIMS1 (regulating synaptic membrane exocytosis 1)
- SLC17A7 (solute carrier family 17 member 7)
- NRXN3 (neurexin 3)
- GLS (glutaminase)
- COLQ (collagen like tail subunit of asymmetric acetylcholinesterase)
- SLC5A7 (solute carrier family 5 member 7)
- COMT (catechol-O-methyltransferase)
- NRXN1 (neurexin 1)
- PPFIA2 (PPFI scaffold protein A2)
- STXBP1 (syntaxin binding protein 1)
- SNAPIN (SNAP associated protein)
- NOS1 (nitric oxide synthase 1)
- STX1A (syntaxin 1A)
- SLC1A3 (solute carrier family 1 member 3)
- RPH3AL (rabphilin 3A like (without C2 domains))
- BRSK1 (BR serine/threonine kinase 1)
- SLC6A12 (solute carrier family 6 member 12)
- SYT13 (synaptotagmin 13)
- CACNA1B (calcium voltage-gated channel subunit alpha1 B)
- GLS2 (glutaminase 2)
- SNCA (synuclein alpha)
- C2CD4B (C2 calcium dependent domain containing 4B)
- DAGLA (diacylglycerol lipase alpha)
- RPH3A (rabphilin 3A)
- ACHE (acetylcholinesterase (Yt blood group))
- XBP1 (X-box binding protein 1)
- VAMP5 (vesicle associated membrane protein 5)
- LRTOMT (leucine rich transmembrane and O-methyltransferase domain containing)
- SYT16 (synaptotagmin 16)
- DOC2B (double C2 domain beta)
- ATP1A2 (ATPase Na+/K+ transporting subunit alpha 2)
- PDE1B (phosphodiesterase 1B)
- SLC6A3 (solute carrier family 6 member 3)
- DOC2A (double C2 domain alpha)
- PRIMA1 (proline rich membrane anchor 1)
- GABRA2 (gamma-aminobutyric acid type A receptor subunit alpha2)

Gene set: regulation of neurotransmitter levels
Any process that modulates levels of neurotransmitter. (Gene Ontology, GO_0001505)
Link: http://amigo.geneontology.org/amigo/term/GO:0001505
